asparagine-tRNA ligase activity
Candida tropicalis MYA-3404, Gene Ontology annotations

Catalysis of the reaction: L-asparagine + ATP + tRNA(Asn) = AMP + Asn-tRNA(Asn) + diphosphate + 2 H+.

Identifier: GO:0004816
Synonyms: asparaginyl-tRNA synthetase activity
Parent terms: is a aminoacyl-tRNA ligase activity
Aspect: molecular function
Evidence codes: IEA electronic annotation

Genes annotated directly (2):
- CTRG_05125 (asparagine--tRNA ligase): enables, IEA
- DED81 (asparagine--tRNA ligase): enables, IEA
